Organism: Candida parapsilosis CDC317
Source: Gene Ontology annotations
Aspect: cellular component
Evidence codes: IEA electronic annotation

Genes annotated directly (1):
- TOR1 (phosphatidylinositol kinase-related protein kinase): part of, IEA

GO term: Tor2-Mei2-Ste11 complex
A protein complex that contains the transcription factor Ste11 and the RNA binding protein Mei2; involved in regulation of conjugation in fission yeast.
Identifier: GO:0034064
Parent terms: is a nuclear protein-containing complex
